response to radiation
Candida albicans SC5314, Gene Ontology annotations

Any process that results in a change in state or activity of a cell or an organism (in terms of movement, secretion, enzyme production, gene expression, etc.) as a result of an electromagnetic radiation stimulus. Electromagnetic radiation is a propagating wave in space with electric and magnetic components. These components oscillate at right angles to each other and to the direction of propagation.

Identifier: GO:0009314
Synonyms: response to electromagnetic radiation stimulus; response to radiation stimulus
Parent terms: is a response to abiotic stimulus
Child terms with annotated genes: response to light stimulus (23); response to ionizing radiation (2); cellular response to radiation (22)
Aspect: biological process
Evidence codes: IBA biological aspect of ancestor

Genes annotated directly (1):
- RAD32 (DNA-directed DNA polymerase eta): involved in, IBA

Further genes annotated to more specific terms (24):
RFC1, HYS2, CAALFM_C107220WA, POL30, RAD14, RFC2, DDC1, RFC3, RAD52, CAALFM_C300380CA, CAALFM_CR04560CA, POL3, RAD10, RFC4, RAD23, RAD2, CAALFM_C114050CA, RFX2, POL32, RAD6, WSS1, RFC5, UBC13, RAD1
